Organism: Mus musculus
Source: Gene Ontology annotations
Aspect: biological process
Evidence codes: IBA biological aspect of ancestor; IEA electronic annotation; ISO sequence orthology

Genes annotated directly (2):
- Naxe (NAD(P)HX epimerase): involved in, ISO; IEA
- Naxd (NAD(P)HX dehydratase): involved in, IBA; ISO

Further genes annotated to more specific terms (6):
Adk, Clybl, Mapda, Pgp, Sucla2, Suclg1

GO term: metabolite repair
A cellular process that, through single- or multi-step enzymatic reactions, repairs useless or toxic endogenous compounds, formed as by-products of primary metabolism, by converting them into useful metabolites.
Identifier: GO:0110051
Parent terms: is a metabolic process
Child terms with annotated genes: toxic metabolite repair (6)
